GO term: protein-RNA covalent cross-linking repair
Species: Sus scrofa
Database: Gene Ontology annotations
Description: A process that rescues stalled ribosomes by removing the covalent cross-link between RNA and a protein.
Identifier: GO:0160127
Parent terms: is a rescue of stalled cytosolic ribosome
Aspect: biological process
Evidence codes: IEA electronic annotation

Genes annotated directly (3):
- GCN1 (GCN1 activator of EIF2AK4): involved in, IEA
- RNF14 (ring finger protein 14): involved in, IEA
- RNF25 (ring finger protein 25): involved in, IEA
